# Legius syndrome

Organism: Homo sapiens
Source: GenCC gene-disease validity submissions

Genes (1):
- SPRED1 (sprouty related EVH1 domain containing 1): definitive (autosomal dominant, Ambry Genetics); definitive (autosomal dominant, ClinGen) PMID:17704776 PMID:21089071; strong (autosomal dominant, Genomics England PanelApp) PMID:17704776 PMID:19366998; strong (autosomal dominant, Labcorp Genetics (formerly Invitae)) PMID:17704776; 3 more

Identifier: MONDO:0012669
